# NCOA3 (nuclear receptor coactivator 3)

Organism: Homo sapiens
Source: TransmiR v3, ChIP-seq

Level 1: binding at a predicted promoter (248):
hsa-let-7a-1, hsa-let-7d, hsa-let-7e, hsa-let-7f-1, hsa-mir-1-2, hsa-mir-101-2, hsa-mir-10396a, hsa-mir-10396b, hsa-mir-10401, hsa-mir-12117, hsa-mir-12118, hsa-mir-12122, hsa-mir-12128, hsa-mir-12132, hsa-mir-12136, hsa-mir-1243, hsa-mir-1258, hsa-mir-125a, hsa-mir-1263, hsa-mir-1275, hsa-mir-1284, hsa-mir-1290, hsa-mir-1293, hsa-mir-1302-4, hsa-mir-1302-6,
hsa-mir-1305, hsa-mir-130b, hsa-mir-133a-1, hsa-mir-1343, hsa-mir-141, hsa-mir-142, hsa-mir-1469, hsa-mir-151a, hsa-mir-153-2, hsa-mir-181a-1, hsa-mir-181b-1, hsa-mir-184, hsa-mir-1910, hsa-mir-1913, hsa-mir-196a-2, hsa-mir-200c, hsa-mir-203b, hsa-mir-2278, hsa-mir-23b, hsa-mir-24-1, hsa-mir-27b, hsa-mir-28, hsa-mir-29b-2, hsa-mir-29c, hsa-mir-301b,
hsa-mir-30b, hsa-mir-30d, hsa-mir-3128, hsa-mir-3132, hsa-mir-3133, hsa-mir-3134, hsa-mir-3140, hsa-mir-3148, hsa-mir-3150b, hsa-mir-3151, hsa-mir-3155b, hsa-mir-3159, hsa-mir-3165, hsa-mir-3168, hsa-mir-3171, hsa-mir-3173, hsa-mir-3174, hsa-mir-3188, hsa-mir-3193, hsa-mir-3196, hsa-mir-3198-2, hsa-mir-3200, hsa-mir-320b-1, hsa-mir-320c-1, hsa-mir-326,
hsa-mir-33b, hsa-mir-342, hsa-mir-345, hsa-mir-3621, hsa-mir-3622b, hsa-mir-3648-1, hsa-mir-3648-2, hsa-mir-365b, hsa-mir-3660, hsa-mir-3661, hsa-mir-3678, hsa-mir-3682, hsa-mir-3688-2, hsa-mir-370, hsa-mir-378h, hsa-mir-3910-1, hsa-mir-3919, hsa-mir-3924, hsa-mir-3929, hsa-mir-3936, hsa-mir-3972, hsa-mir-3974, hsa-mir-423, hsa-mir-4252, hsa-mir-4256,
hsa-mir-4260, hsa-mir-4296, hsa-mir-4312, hsa-mir-4319, hsa-mir-4328, hsa-mir-4424, hsa-mir-4427, hsa-mir-4429, hsa-mir-4438, hsa-mir-4449, hsa-mir-4451, hsa-mir-4452, hsa-mir-4460, hsa-mir-4463, hsa-mir-4465, hsa-mir-4471, hsa-mir-4472-2, hsa-mir-4478, hsa-mir-4491, hsa-mir-4492, hsa-mir-4495, hsa-mir-4505, hsa-mir-4513, hsa-mir-4519, hsa-mir-4526,
hsa-mir-4529, hsa-mir-4530, hsa-mir-4648, hsa-mir-4659b, hsa-mir-466, hsa-mir-4668, hsa-mir-4672, hsa-mir-4686, hsa-mir-4695, hsa-mir-4701, hsa-mir-4708, hsa-mir-4713, hsa-mir-4716, hsa-mir-4725, hsa-mir-4726, hsa-mir-4728, hsa-mir-4729, hsa-mir-4731, hsa-mir-4734, hsa-mir-4736, hsa-mir-4742, hsa-mir-4753, hsa-mir-4761, hsa-mir-4771-2, hsa-mir-4790,
hsa-mir-483, hsa-mir-4999, hsa-mir-5002, hsa-mir-5009, hsa-mir-5011, hsa-mir-5087, hsa-mir-5089, hsa-mir-5093, hsa-mir-5094, hsa-mir-5190, hsa-mir-5192, hsa-mir-548ae-1, hsa-mir-548ap, hsa-mir-548c, hsa-mir-548e, hsa-mir-548j, hsa-mir-548o, hsa-mir-548v, hsa-mir-548z, hsa-mir-550a-2, hsa-mir-550b-1, hsa-mir-550b-2, hsa-mir-5571, hsa-mir-5584, hsa-mir-5586,
hsa-mir-5588, hsa-mir-5684, hsa-mir-5690, hsa-mir-5694, hsa-mir-5700, hsa-mir-5703, hsa-mir-5705, hsa-mir-5707, hsa-mir-583, hsa-mir-587, hsa-mir-595, hsa-mir-603, hsa-mir-6076, hsa-mir-6081, hsa-mir-6083, hsa-mir-6089-1, hsa-mir-612, hsa-mir-623, hsa-mir-629, hsa-mir-635, hsa-mir-642a, hsa-mir-649, hsa-mir-6512, hsa-mir-6516, hsa-mir-6529,
hsa-mir-661, hsa-mir-6724-1, hsa-mir-6724-2, hsa-mir-6724-3, hsa-mir-6724-4, hsa-mir-6730, hsa-mir-6738, hsa-mir-6745, hsa-mir-6753, hsa-mir-6762, hsa-mir-6767, hsa-mir-6772, hsa-mir-6773, hsa-mir-6777, hsa-mir-6785, hsa-mir-6787, hsa-mir-6791, hsa-mir-6810, hsa-mir-6815, hsa-mir-6825, hsa-mir-6829, hsa-mir-6843, hsa-mir-6846, hsa-mir-6859-4, hsa-mir-6860,
hsa-mir-6863, hsa-mir-6882, hsa-mir-6883, hsa-mir-6889, hsa-mir-711, hsa-mir-7158, hsa-mir-759, hsa-mir-770, hsa-mir-7845, hsa-mir-7976, hsa-mir-8059, hsa-mir-8079, hsa-mir-8082, hsa-mir-8086, hsa-mir-873, hsa-mir-876, hsa-mir-9-3, hsa-mir-92b, hsa-mir-944, hsa-mir-9898, hsa-mir-9902-1, hsa-mir-9902-2, hsa-mir-99b

Level 2: binding at a promoter supported by high-throughput data (57):
- hsa-mir-26a-2
- hsa-mir-4506
- hsa-mir-3664
- hsa-mir-8085
- hsa-mir-4457
- hsa-mir-6737
- hsa-mir-99a
- hsa-mir-6742
- hsa-mir-6804
- hsa-mir-6769b
- hsa-mir-6744
- hsa-mir-4485
- hsa-mir-589
- hsa-mir-6887
- hsa-mir-6811
- hsa-mir-4639
- hsa-mir-6827
- hsa-mir-4680
- hsa-mir-5008
- hsa-mir-2115
- hsa-mir-6836
- hsa-mir-5047
- hsa-mir-4450
- hsa-mir-554
- hsa-mir-320b-2
- hsa-mir-4760
- hsa-mir-15a
- hsa-mir-125b-2
- hsa-mir-203a
- hsa-mir-4259
- hsa-mir-6872
- hsa-mir-607
- hsa-mir-582
- hsa-mir-3921
- hsa-mir-3116-1
- hsa-mir-4789
- hsa-mir-1244-1
- hsa-let-7c
- hsa-mir-5692b
- hsa-mir-21
- hsa-mir-4756
- hsa-mir-1282
- hsa-mir-3064
- hsa-mir-559
- hsa-mir-1303
- hsa-mir-6802
- hsa-mir-2117
- hsa-mir-1287
- hsa-mir-3613
- hsa-mir-16-1
- hsa-mir-7853
- hsa-mir-614
- hsa-mir-4802
- hsa-mir-548ah
- hsa-mir-6809
- hsa-mir-375
- hsa-mir-6803
